Organism: Drosophila melanogaster
Source: Gene Ontology annotations
Aspect: biological process
Evidence codes: IMP mutant phenotype

Genes annotated directly (2):
- sktl (skittles): involved in, IMP PMID:31704968
- bsk (basket): involved in, IMP PMID:31704968

Further genes annotated to more specific terms (1):
- CG32066 (uncharacterized protein)

GO term: regulation of wound healing, spreading of epidermal cells
Any process that modulates the frequency, rate or extent of wound healing, spreading of epidermal cells.
Identifier: GO:1903689
Parent terms: is a regulation of cell migration; is a regulation of wound healing
Regulates: regulates wound healing, spreading of epidermal cells
Child terms with annotated genes: negative regulation of wound healing, spreading of epidermal cells (1)
